Organism: Homo sapiens
Source: miEAA, NPInter mature

microRNAs (42):
hsa-miR-302a-3p, hsa-miR-93-3p, hsa-miR-520b-3p, hsa-miR-130b-3p, hsa-miR-185-3p, hsa-miR-520e-3p, hsa-miR-106b-3p, hsa-miR-3118, hsa-miR-454-3p, hsa-miR-20b-3p, hsa-miR-520c-3p, hsa-miR-106a-3p, hsa-miR-301a-3p, hsa-miR-301b-3p, hsa-miR-4295, hsa-miR-143-3p, hsa-miR-133b, hsa-miR-302d-3p, hsa-miR-4306, hsa-miR-526b-3p, hsa-miR-129-5p, hsa-miR-27b-3p, hsa-miR-3529-5p, hsa-miR-302b-3p, hsa-miR-181b-3p,
hsa-miR-500a-3p, hsa-miR-382-5p, hsa-miR-302e, hsa-miR-372-3p, hsa-miR-373-3p, hsa-miR-130a-3p, hsa-miR-299-3p, hsa-miR-4770, hsa-miR-520a-5p, hsa-miR-335-3p, hsa-miR-4644, hsa-miR-520d-5p, hsa-miR-455-3p, hsa-miR-502-5p, hsa-miR-3666, hsa-miR-519d-3p, hsa-miR-6088

microRNA set: RTFDC1
